# frizzled binding

Organism: Rattus norvegicus
Source: Gene Ontology annotations
Aspect: molecular function
Evidence codes: IBA biological aspect of ancestor; IEA electronic annotation; IPI physical interaction; ISO sequence orthology

Binding to a frizzled (fz) receptor.

Genes annotated directly (2):
- Dlg4 (discs large MAGUK scaffold protein 4): enables, IPI with UniProtKB:Q61088 (occurs in hippocampal neuron) PMID:25424568
- Wnt7a (Wnt family member 7A): enables, IPI with Fzd5 PMID:18567805; IBA; IEA; ISO

Genes annotated directly: enables, IBA (10):
Wnt1, Wnt10a, Wnt10b, Wnt11, Wnt16, Wnt2b, Wnt6, Wnt8a, Wnt8b, Wnt9a

Genes annotated directly: enables, IEA; ISO (4):
- Lrp6 (LDL receptor related protein 6)
- Fzd7 (frizzled class receptor 7)
- Wnt3a (Wnt family member 3A)
- Ccdc88c (coiled-coil and HOOK domain protein 88C)

Genes annotated directly: enables, IBA; IEA; ISO (5):
Ndp, Rnf43, Dvl2, Dvl1, Znrf3

Genes annotated directly: enables, ISO (16):
- App (amyloid beta precursor protein)
- Asz1 (ankyrin repeat, SAM and basic leucine zipper domain containing 1)
- Cthrc1 (collagen triple helix repeat containing 1)
- Fzd1 (frizzled class receptor 1)
- Gopc (golgi associated PDZ and coiled-coil motif containing)
- Magi3 (membrane associated guanylate kinase, WW and PDZ domain containing 3)
- Myoc (myocilin)
- Ror2 (receptor tyrosine kinase-like orphan receptor 2)
- Rspo3 (R-spondin 3)
- Ryk (receptor-like tyrosine kinase)
- Sdcbp (syndecan binding protein)
- Sfrp1 (secreted frizzled-related protein 1)
- Tmed2 (transmembrane p24 trafficking protein 2)
- Wnt2 (Wnt family member 2)
- Wnt3 (Wnt family member 3)
- Wnt7b (Wnt family member 7B)

Genes annotated directly: enables, IBA; ISO (4):
Dvl3, Wnt4, Wnt5a, Bambi

Identifier: GO:0005109
Synonyms: fz binding
Parent terms: is a G protein-coupled receptor binding
